microRNA set: Hand1
Species: Mus musculus
Database: miEAA, TransmiR Transcription factors precursor

microRNAs (2):
- mmu-mir-338
- mmu-mir-7015
